# nfib

Organism: Homo sapiens
Source: Harmonizome dataset GeneRIF Biological Term Annotations
Set type: biological term
Association: gene-biological term associations from literature-supported statements describing functions of genes
Measurement: association by literature curation

nuclear factor I/B.  (NCBI Entrez Gene Database, 4781)

Genes (8):
- NFIB (nuclear factor I B)
- PLAG1 (PLAG1 zinc finger)
- CRTC1 (CREB regulated transcription coactivator 1)
- MAML2 (mastermind like transcriptional coactivator 2)
- HMGA2 (high mobility group AT-hook 2)
- EN2 (engrailed homeobox 2)
- CUX1 (cut like homeobox 1)
- NFIC (nuclear factor I C)
